Structure: ccAL
Species: Caenorhabditis elegans
Database: WormBase anatomy annotations
Description: Embryonic coelomocytes
Identifier: WBbt:0004561
Parent terms: is a coelomocyte

Genes expressed here (1):
- pnc-1 (nicotinamidase): WBPaper00045161

Genes expressed here: enriched, WBPaper00061651 (165):
aakg-5, aexr-2, aldo-2, aman-1, amn-1, ant-1.1, asns-2, atf-4, atp-1, B0393.9, C06A12.3, C07G3.10, C14E2.12, C18A11.1, C25H3.10, C29E4.10, C41G11.1, C55A1.6, C55A6.7, ccg-1, ceh-34, chc-1, clec-145, clec-178, cof-2,
cogc-6, cope-1, cpi-1, cpi-2, crt-1, cubn-1, cup-4, cyp-33C8, dab-1, dap-1, decr-1.1, dig-1, dylt-1, E01G4.3, E02H4.4, eef-1A.1, eef-1B.1, eef-1G, eef-2, enpl-1, erd-2.1, F01G12.18, F07H5.3, F08B12.4, F16B12.1,
F18A11.3, F18C5.10, F19B10.13, F19C6.4, F26B1.1, F28F5.4, F32B5.6, F32D8.14, F32E10.8, F35C12.3, F35E12.10, F38B2.3, F41G4.8, F47B8.8, F56C4.4, F58A3.4, F58B4.6, far-1, far-2, galt-1, gst-24, gst-5, gst-7, H01M10.1, hex-1,
hmg-1.2, hot-5, icl-1, idpa-2, iff-2, inos-1, K02E7.11, K07E3.4, K07F5.15, K08D8.6, kbrl-1, lbp-1, lbp-2, lgc-23, lgc-24, lgc-25, lgc-26, lgc-28, lmp-1, M106.8, mfsd-12, mig-6, mps-2, nbet-1, ND1,
ndk-1, nrfl-1, nurf-1, ola-1, pab-1, pals-34, pck-2, pdi-2, pdi-6, pgph-3, pyk-2, R05G6.10, R06C1.4, rab-5, rpl-12, rpl-17, rpl-23A.1, rpl-27, rpl-7A, rplp-1, rps-16, sec-61.A, sec-62, spcs-1, spcs-3,
spe-48, spi-4, spp-15, srw-12, sym-2, syx-6, T04B8.5, T05E11.9, T19C3.5, T20F10.2, T20F7.5, tag-273, tap-1, tct-1, tmem-258, ttr-1, ttr-18, ttx-7, unc-122, unc-83, W05B10.6, W05H9.3, wdr-37, wrk-1, Y116A8C.3,
Y39B6A.5, Y40A1A.6, Y41E3.8, Y51H7BR.4, Y54F10BM.12, Y61A9LA.7, Y69H2.3, Y73F4A.1, ZC116.1, ZC513.7, ZK380.6, ZK593.3, ZK686.3, ZK84.2, ZK856.5
